Organism: Gallus gallus
Source: Gene Ontology annotations
Aspect: cellular component
Evidence codes: IBA biological aspect of ancestor; IEA electronic annotation

Genes annotated directly (2):
- TRADD (TNFRSF1A associated via death domain): part of, IBA; IEA
- TRAF2 (TNF receptor associated factor 2): part of, IEA

GO term: tumor necrosis factor receptor superfamily complex
A receptor complex that contains one or more members of the tumor necrosis factor (TNF) receptor superfamily.
Identifier: GO:0002947
Parent terms: is a signaling receptor complex
